# positive regulation of megakaryocyte differentiation (GO:0045654)

Organism: Mus musculus
Source: miEAA, GO Annotations indirect mature

microRNAs (10):
- mmu-miR-1195
- mmu-miR-1197-3p
- mmu-miR-1929-5p
- mmu-miR-1936
- mmu-miR-298-5p
- mmu-miR-3089-5p
- mmu-miR-344-3p
- mmu-miR-344c-3p
- mmu-miR-425-5p
- mmu-miR-709
